Disease: Autosomal Dominant Deafness 39 with Dentinogenesis Imperfecta 1
Species: Rattus norvegicus
Database: Rat Genome Database disease ontology annotations
Identifier: DOID:9003089
Synonyms: DFNA39/DGI1 SYNDROME; DFNA39-Dentinogenesis Imperfecta 1 Syndrome
Parent terms: is a autosomal dominant nonsyndromic deafness; is a dentinogenesis imperfecta
Evidence codes: ISO sequence orthology

Genes annotated directly (1):
- Dspp (dentin sialophosphoprotein): ISO from CTD; ISO from OMIM; ISO PMID:11175790
